KLF10 (KLF transcription factor 10)
Homo sapiens, ChEA3 tissue library, lymphatic

Content: genes co-expressed with the factor in samples of this tissue

Co-expressed genes (300):
KLF11, YBX2, PLA2G4A, GLT8D2, XG, ANGPTL1, OGN, KLF4, SFRP1, SELP, TUBAL3, CPQ, CFD, APCDD1, MYOC, RIPPLY2, OMD, CCN5, JAM3, RP11-359P18.7, LHFPL6, CTSK, GDF10, GSTM5, SGCE,
FXYD1, MFAP4, RERG, PDLIM3, CHRDL1, EGR1, PDE1A, VIT, PLN, FMOD, DCN, OR7E154P, ECM2, MGP, ANGPTL5, HRCT1, TMOD1, PI16, OSR2, CPXM2, NEXN, CXCL2, PDGFRL, ENTREP1, FOSB,
CYP4X1, PRELP, FBLN2, RP11-481H12.1, PLAC9, MFAP5, CASQ2, FAM180B, CYBRD1, DBNDD2, TCEAL1, NRN1, RP11-145O15.2, FHL1, SCARA5, SORBS1, ADAM33, AOC3, AC003682.17, MYLKP1, PDZRN3, HMGCLL1, IRAG1, C1QTNF7, PDGFC,
DPT, HIGD1AP11, GPC3, HEPH, GDF3, ATP1A2, DCAF12L2, IGFBP6, RAB9B, DSTN, GAS1, HSPB3, IL33, MSRB3, CCDC3, FBLN1, CRYAB, TPM2, DOK5, DIP2C, PLCXD3, ACKR3, ACKR4, DASS-397D15.4, RAPGEF4,
CPE, MAMDC2, GARNL3, RRAD, DNAJC18, NXPH3, HMGB3P10, ATF3, TNXB, RAMP2, PLA1A, MYLK, TLE1P1, SCARA3, CNN1, MYOCD, KITLG, ROBO3, SOX7, FILIP1L, COX7A1, SPARCL1, RASL12, CAP2, SNCG,
ABCA10, EDIL3, NEK3, DKKL1, RAMP3, TMEM47, SNCAIP, HSPB2-C11orf52, C1orf54, GOLGA6L4, TCEAL7, SOD3, APOD, MMP27, LNP1, IGSF10, KLHL13, PLPP3, AGTR1, ACTA2, TPPP3, ARHGAP20, PPP1R14A, DDAH2, GADD45B,
CLEC3B, ZSCAN4, CSRNP1, HSPB7, IGHV4-34, ABCA8, RPL9P31, TCEAL4, LRRC70, ITGA8, PODN, KRT18P17, HPSE2, RADIL, ID4, PHYHIP, SERTAD1, SMOC2, SPEG, HSPB8, TMEM252, C1GALT1C1L, ABCA9, DES, KCNA5,
BDH2, NECAB1, LMX1A, HSD17B11, VEGFD, ASH2LP1, PTCHD3, LRRN4CL, SGCA, SBSPON, SH3BGR, OLFML3, C1QTNF2, PLAAT1, MAOB, TRIM54, BCRP4, THBS4, CXCL14, SMIM10, LMOD1, THBD, LL22NC03-80A10.11, RP11-309L24.6, CCN3,
FHL5, DNAJC5G, OR1H1P, RXRG, DTNA, HOXC10, PALLD, SGK1, HSPB2, RPE65, DAB1, ADGRL3, FEZ1, NR4A1, TCEAL9, SOX15, BCL2L2, PTGS2, LDAF1, RCAN2, RPL31P57, TMEM35A, GATA2, SCOC, ALDH1A2,
EBF2, MXRA7, PDZRN4, CSDC2, AC092718.1, NPTN, PCOLCE2, CPED1, OR7E22P, CHSY1, ANKRD29, GINM1, CUX2P1, IGLV3-19, TENT5B, DBX2, PRKAA2, FAM229B, DNAJB5, TCEAL3, PALMD, CCL8, NMNAT2, ANGPTL2, HOXD8,
KLF9, NDN, SLMAP, MXRA8, SBDS, SGCD, TMEM43, KCNS2, GLRB, RP11-119H12.4, FERMT2, LEFTY2, TPM1, FZD7, PLA2G5, RP11-339A7.1, ATL1, CRTAP, ITGB4, LAPTM4A, LGI4, CSRP1, CH17-232I21.1, SOCS3, GSN,
ACKR1, MSTN, AQP1, CFL2, OXGR1, PCDHB4, PYGM, PALM, ITGA7, PRRT4, ACTG2, HERC2P9, SERPINB1, TNNI3K, RNF139, CSGALNACT1, ASPN, CTC-503J8.2, PTGIS, LGALSL, PLBD1, SH3BGRL, RGS2, DPYSL3, ZIC4
